# double-strand break repair via nonhomologous end joining (GO:0006303)

Organism: Mus musculus
Source: miEAA, GO Annotations indirect mature

microRNAs (69):
- mmu-miR-223-3p
- mmu-miR-106b-5p
- mmu-miR-1b-3p
- mmu-miR-5127
- mmu-miR-5125
- mmu-miR-291a-3p
- mmu-miR-1264-3p
- mmu-miR-3071-5p
- mmu-miR-19b-3p
- mmu-miR-93-5p
- mmu-miR-3113-5p
- mmu-miR-206-3p
- mmu-miR-1a-3p
- mmu-miR-1981-5p
- mmu-miR-425-5p
- mmu-miR-295-3p
- mmu-miR-3473c
- mmu-miR-195a-5p
- mmu-miR-324-3p
- mmu-miR-301b-3p
- mmu-miR-150-5p
- mmu-miR-493-3p
- mmu-miR-5119
- mmu-miR-541-5p
- mmu-miR-706
- mmu-miR-19a-3p
- mmu-miR-1971
- mmu-miR-124-3p
- mmu-miR-20a-5p
- mmu-miR-20b-5p
- mmu-miR-3474
- mmu-miR-3087-3p
- mmu-miR-15a-5p
- mmu-miR-302d-3p
- mmu-miR-322-5p
- mmu-miR-136-5p
- mmu-miR-301a-3p
- mmu-miR-1907
- mmu-miR-294-3p
- mmu-miR-15b-5p
- mmu-miR-106a-5p
- mmu-miR-495-3p
- mmu-miR-10a-5p
- mmu-miR-26a-5p
- mmu-miR-302a-3p
- mmu-miR-3470b
- mmu-miR-297a-5p
- mmu-miR-328-3p
- mmu-miR-686
- mmu-miR-497a-5p
- mmu-miR-721
- mmu-miR-3110-5p
- mmu-miR-129-5p
- mmu-miR-130b-3p
- mmu-miR-10b-5p
- mmu-miR-302b-3p
- mmu-miR-717
- mmu-miR-133a-3p
- mmu-miR-16-5p
- mmu-miR-339-5p
- mmu-miR-3961
- mmu-miR-7b-5p
- mmu-miR-291b-3p
- mmu-miR-17-5p
- mmu-miR-130a-3p
- mmu-miR-30e-5p
- mmu-miR-105
- mmu-miR-1192
- mmu-miR-503-5p
